# GO0017017 map kinase tyrosine serine threonine phosphatase activity

Organism: Mus musculus
Source: miEAA, miRWalk GO mature

microRNAs (8):
mmu-miR-9-5p, mmu-let-7b-5p, mmu-miR-7b-5p, mmu-miR-101a-3p, mmu-miR-149-5p, mmu-miR-124-3p, mmu-miR-223-3p, mmu-miR-29b-3p
